Factor: Ash2l (ASH2 like histone lysine methyltransferase complex subunit)
Species: Mus musculus
Database: ChIP-Atlas target genes
Method: ChIP-seq peaks within 1 kb of the transcription start site, averaged over public experiments; at most 1,000 genes are listed

Genes ranked by mean peak score (1000):
Hccs, Gm15246, Rps29, Med16, Exoc2, Ap1m1, Sspn, Ranbp2, Lta4h, Ap1g1, Nfyc, Ctnna3, Hps5, Gtf2h1, Nmi, Mpzl3, Cpsf1, Zbtb17, Ube2j2, Sfpq, Cdk7, Vps13d, Asmt, Eif3f, Ndufb3,
Hycc2, Fbxo21, Ssu72, Rab11a, Pcif1, Tnrc6a, Smu1, Srsf6, Ttc33, Serinc1, Osbpl9, Trim41, Parp2, Eef1a1, Zfp869, Dpp8, Haus1, Psmd3, Lrrc57, Kat7, Haus2, Ino80, Mrps31, Ap3s1, Pmpcb,
H3c6, Vps51, Pcbp2, Atp5f1a, H3f3b, H4c3, Eif4h, Ep400, Ppig, Pts, Copb1, Ppp6r3, Mettl25, Ccdc59, Zmpste24, Derl1, Ccz1, Nub1, Rrp1, Phrf1, Tmem167b, Zfp866, Caap1, Qrich1, Hlcs,
Tbk1, Tmbim4, Rab14, Psmd1, Ccdc107, Tcte3, Dynlt2a2, Dynlt2a3, Ift70b, Rpn2, Mroh8, Fam204a, Dnajb12, Atg12, Timm9, Atxn7l3b, 2700049A03Rik, Stam2, Wdr37, Rbm39, Vps37c, Taf5, Dcp1b, Selenot, Magohb,
H4c11, Psip1, Ermardl1, Mrpl44, Tcea1, Arpc5, Rad54l2, Krit1, Ankib1, Pafah1b2, Epc1, Fus, Mrps15, Pih1d2, Nkapd1, Mdm2, Gne, Arih2, Puf60, Prkacb, Wdr11, Pet117, Kat14, Ankfy1, Znhit3,
Polr1f, Ppp2r2a, Smarce1, Ogfr, Hectd1, Thoc1, Nubpl, Ambra1, Romo1, Nfs1, Prkar1a, Kpna4, Anapc10, Abce1, Uqcrfs1, Peli1, Rexo1, Srp19, Sf3b1, Hjurp, A730008H23Rik, Ckap5, Tgfbrap1, Cfap418, Ascc3,
Zfp24, Brca2, Ylpm1, Tia1, Ndufa10, Dnaja1, Hmgxb4, Ermard, Tcf3, Ubxn8, Heatr6, Nudt5, Dars1, Cdc123, Ube2o, Osbpl8, Patz1, Akirin1, Fbxo8, Cep44, Twf1, Appbp2, Rcc1l, Cfap20, Shq1,
Mkln1, Vta1, Wdr36, Zbtb40, Atf4, Taf9, Rad17, Ak6, Tubgcp5, Xrn1, AI597479, Rab6a, Aggf1, Hnrnph1, Nup42, Wrn, Purg, 4930453N24Rik, Klhl24, Supv3l1, Rab21, Slc30a5, Fbxo7, Armh3, Rufy1,
Prr3, Gnl1, Tmx4, Mrps30, Raver1, Eif3e, Tmem248, Sharpin, Maf1, Cul2, Dgcr2, Setd1a, Ddx1, Med13, Pnisr, Hnrnpm, Ermardl2, Ubn2, Kmt2a, Vps37a, Cnot7, Dus2, Ddx28, Vdac2, Mbip,
Actl6a, Zfyve9, Palb2, Dctn5, Eprs1, Zdhhc17, Taf15, Sec63, Ncbp2, Ncbp2as2, Ccdc88a, Lcorl, Dnajb4, Ube2g2, Srek1, Rps26, Pus10, Aars2, Rab11b, Cmtr1, Ppp4r3a, Ppp2cb, Mmadhc, Cnot2, Rps20,
Pcnp, Tmem39b, Slc10a7, Rbmxl1, Ypel5, Eef1akmt2, Oasl1, Aak1, Cops3, Zfp212, Usp15, Polr3b, Tab2, Tmed7, Eif1a, Atr, 1700065D16Rik, Alg9, Ythdf3, Hacd2, Frs2, Wdr48, H3c7, H2bc9, Mettl9,
Map3k2, Trim24, Tnpo1, Map3k4, Dctn4, Map2k5, Zfp433, Gm32687, Immt, Trp53rkb, Arnt, Mto1, Purb, Larp4, Zfpl1, Pyroxd1, Cdca5, Dnaja2, Spata2, Rnf114, Rbbp5, Cltc, Lsg1, Cops8, Slc35e2,
Mapkapk5, Mrpl20, Atg4c, Magoh, Rpl32, Zfp335, Avl9, Phc3, Coq3, Ndufs7, Supt7l, Slc4a1ap, Rprd1b, Mib1, Rab22a, Zkscan6, Med24, Ubqln1, Mex3d, Snrpe, Slc25a28, Rptor, Tbrg1, Zc3h18, Lrp12,
Dennd6b, Fbxo33, Mtg1, Fra10ac1, Ttc14, Smn1, Faf1, Zzz3, Zranb2, Fam20b, Zfr, Rnf20, Marchf7, Garre1, Yipf4, Usp14, Dhx15, Asxl1, Coa8, Bag5, Arih1, Ndufb1, Fubp1, Cpsf2, Srsf7,
Psph, Cct6a, Nck1, Ints12, Gstcd, Cep78, Med25, H3c13, H2bc18, Rsbn1l, Rnf146, Mrpl27, Eme1, Mpzl1, Hnrnpa0, Zfp638, Dnajc19, Ankrd40, Cyth2, Rc3h1, Erc1, Agfg1, Ncoa5, Mapk1, Iws1,
Ube2d3, Sltm, Nae1, Ca7, Cstf1, Aurka, Atp5mg, Tpp2, Oaz1, Dus4l, Cog5, Mfn2, Pcnt, Taco1, Kdm1a, Gar1, Anks1b, Ubr3, Hnrnpd, Armc8, Uqcrc1, Mark3, Mat2a, 5730455P16Rik, Cul5,
Clk4, BC049762, Ddx5, Cep95, Terf1, Lsm6, Elf1, Nup54, Mettl18, BC055324, Zdhhc3, Tax1bp1, Exosc7, Atg5, Snx5, Mgme1, Slc25a46, Gabpb1, Atg16l1, H2bc6, Baz1a, Zbtb11, Rpl38, Nek9, Rbfox2,
Dcp1a, Bzw1, Rbck1, Klhl9, Sfswap, Ptp4a2, Pgap3, Zc3h6, Ybey, Pibf1, Mcm3ap, Dis3, Aftph, Dffb, Cep104, Apc, Pdss1, Casc3, Hsp90aa1, Zfp963, Stxbp5, Pnrc1, Hemk2, Ddx42, Ccdc47,
Rbm25, Nup153, Grb2, Atg101, Tbck, Prcc, Pnpla8, Cep72, Aimp1, Tut7, Sacm1l, Otulin, Dis3l2, Rnf7, Itgb3bp, Efcab7, Bclaf1, Tmpo, Api5, Trmo, Trmt10c, Pprc1, Gabarapl2, Zfp119a, Srsf2,
Tspan3, Mtdh, Mios, Zkscan8, Hcfc2, Coq7, Ube2i, Lrrc58, Tti1, Cntrl, Btbd9, Mysm1, Elk4, Eif1ad, Brpf1, Banf1, Septin2, Hdlbp, Ndufs3, Kbtbd4, Sepsecs, Nol7, Atp13a1, Polb, Pggt1b,
Ogfod3, Hexd, Ywhab, Rsrc1, Nasp, Hp1bp3, Ube2z, Zcchc7, Hnrnpk, Ints8, Spty2d1, Atad2b, Phip, Hpf1, C1qbp, Brd4, Ube2n, H4c14, Tpgs1, Clasp2, Zfp668, Slf1, 2210408I21Rik, Ppp4r3b, Proser1,
Nhlrc3, Rabl6, Cdk11b, Ythdf2, Nus1, Gtf2b, Triap1, Glg1, Gatc, Zfp882, Brwd1, Otub1, Ncaph, Tmem131, Ltv1, Slc35a3, Psmb2, Kmt5b, Ufc1, Ube3c, Ssbp1, Itsn1, Cryzl1, H2ax, Ermp1,
Eml5, Rpf1, Tmem68, Tgs1, Rnf169, Arcn1, Ahctf1, Wdr12, Rasal2, Kpna6, Carf, Tstd2, Ncbp1, Rpl22, Galc, Wtap, Srr, Smg6, Pdcd4, Als2, Tomm22, Kmt2d, Snx4, Dnajc1, Ccdc186,
Eaf2, Pomp, Tasp1, Acbd6, Tmco1, Elp1, Xtbd1, Abitram, Herc1, Crebzf, Trp53inp2, Rbm33, Eri1, Ddx59, Dym, Thap2, Smarcad1, Cutc, Cox15, Ankrd17, Trrap, Cpsf6, Zfand3, Gtf2h3, Eif2b1,
Setd2, Opa1, Naca, Mff, Mfsd11, Fam149b, Ecd, Snrpa1, Cmpk1, Ankrd12, Mrpl1, Tra2b, Srek1ip1, Secisbp2, Rpl22l1, Parp12, Naa60, Atp9b, Wdr45b, Ehmt1, Slc72a1, Eif4b, Dzip3, Dennd6a, Clns1a,
Cip2a, AW549877, Tmem17, Actr5, Zfp445, Imp3, Hspa9, Psma3, Urgcp, Slc25a32, Nup133, Matr3, Dcaf13, Rps12, Klc1, H13, Slc35b1, Noc4l, Lsm1, Hdhd2, Ddx51, Cdc16, Bag4, H3c15, H3c14,
Drg1, Clcc1, Ints15, Cnbp, Adam10, Hnrnpab, Fbxw7, Zcchc4, Rab5if, Naa20, Cwc27, Trip4, Sdf4, Wbp4, Ublcp1, Thrap3, Lonp1, Catsperd, Zfp959, Ccng2, Rbsn, Tyw5, Sdhaf2, Maip1, Cpsf7,
Rbm48, Pex1, Vamp3, Rgl1, Lmbrd1, Ubxn7, Tut1, Mdm4, Smg7, Seh1l, Pex3, Csnk1d, Adat2, Ppp3cb, Mtf1, Dazap2, Celf1, Vps33a, Rnf145, Eif4a1, Eif1, Commd1, Phf20l1, Dnajc10, Ppm1a,
Clcn3, Slc35a1, Eif3m, Cacybp, Psma1, Akirin2, Tmem192, Rnpc3, Cdk13, Nudt19, Zfp292, Gapvd1, Fbxl3, Slu7, Zfp868, Ociad1, Pcm1, Tomm70a, Sart1, Map3k7, Ccnl2, Hnrnpa3, Tbp, Kras, Dcaf1,
H2bc4, H2ac6, Naxd, Sumo2, Pms1, Ormdl1, Mtch2, Gpatch8, Mrpl21, Ighmbp2, Anapc5, Tusc3, Naa15, Dhx33, Bptf, Zfp398, Pkn2, Tcf12, Srcap, Pskh1, Dnajc11, Wdr25, Wars1, Pigp, Acin1,
1700123O20Rik, Zbtb43, Ttc9c, Nrbp1, Mtbp, Mrpl13, Hnrnpul2, H1f2, Birc6, Nup188, H1f4, Dolk, Tpt1, Psme3, Nudcd3, Ncln, Nucleolin, Med30, Gbe1, Ncoa7, Hnrnph3, Yeats2, Hdac2, Ccnl1, Klhl18,
Kif9, Dcaf10, Cyp7b1, Top1, Irf2, Akap10, Rnf19a, Cnot6, Zfp81, Cep135, Rpl5, Ndufs1, Mrps28, Eef1b2, Spcs3, Ddx20, Sphk2, Rpl18, Homer1, Gtpbp3, G3bp2, Gtf2a2, Dhx9, Ddhd2, Trim33,
Dcbld2, Ubxn4, Trpc4ap, Zdhhc21, Pfkm, Scarb2, Cep170, Bmpr1a, Ddost, Sec61a2, Rmi1, Ppp6c, Fam76b, Cep57, Srp72, Rpl19, Nsfl1c, Tyw3, Pwwp2a, Cryz, Zfc3h1, Tomt, Rcn2, Lamtor1, Cdc42bpb,
Nvl, Smim10l1, Rpl9, Lias, H1f10, Psma4, Fnbp4, AY074887, Zbtb2, Xpo6, Rictor, Prpf8, Lcmt2, Larp1, Chn1, Mapda, Brd10, Mcl1, Bbx, Zfat, Slmap, Phkb, Itfg1, Supt20, Pomt2,
Gstz1, Ran, Paip2, Knl1, Fbxw8, Etaa1, B3galt6, Snapin, Rnf6, Zfp653, Cdk8, Uggt1, Med9, Tex10, Sik2, Nhlrc2, Dclre1a, Zc3h15, Afg2a, Pdcd6ip, Nudt6, Kbtbd8, Eif3b, Wbp11, Sec31a,
BC049715, Akr1b1, Zfp148, Sec62, Grsf1, Dido1, Ccny, Hnrnpdl, Enoph1, Ppp1r2, Nr1h2, Srp54c, Srp54b, Sf3b5, Hspa4, Bcl7b, Dnaaf10, Sft2d3, Ptcd2, Pno1, Nipa2, Mrps27, Tspyl1, Nelfa, Dync1h1,
Ppp1r9b, Xrn2, Smim13, Rbm18, Plxnb1, Mrrf, Ulk4, Senp2, Mtx2, Elavl1, Dhx40, Trip13, Dlst, Cep63, Brd9, Anapc13, Actb, Ebag9, Ttc3, Srsf5, Srp54a, Spcs1, Ppwd1, Opa3, Glt8d1,
Cenpk, Trdmt1, Hadhb, Hadha, Atp5po, Ppp3r1, Ppp2r2d, Mrpl15, Mapk1ip1, Rhbdd3, Ewsr1, Cnpy3, C1d, Klf11, Senp1, Kif5b, Cisd2, St3gal3, Nfat5, Itch, Zfp91, Ssr1, Rbm22, Uba6, Secisbp2l,
Htatsf1, Dlg1, Klhl12, Kat6a, Exoc5, Ap5m1, Pgap2, Nup98, Mms22l, Lrch3, Kdm7a, Trim39, Sike1, Golph3, Rpl18a, Nbea, Rala, Nup205, Tmem237, Sbno2, Eif4g2, Chmp6, Bod1l, Tmem183a, Ssh2,
Nol8, Cenpp, Rpf2, Mob1a, Lamtor5, Arid4a, Ubr5, Tnrc6b, Sec22b, Braf, Ube2d2a, Rhot1, Nacc1, Prpf4b, Mapk6, H4c18, Atrn, Zcrb1, Slc25a36, Rbm12, Pphln1, Dync1i2, Cpne1, Nudt15, Morf4l1
